Disease: nephrotic syndrome
Species: Xenopus laevis
Database: Alliance of Genome Resources disease annotations
Description: A nephrosis characterized by marked increase in glomerular protein permeability resulting in marked elevation of urine protein levels, hypoalbuminemia, hyperlipidemia, and hypercoagulability.
Identifier: DOID:1184
Synonyms: Nephrotic Syndromes
Parent terms: is a syndrome; is a nephrosis
Child terms with annotated genes: Schimke immuno-osseous dysplasia (1); Pierson syndrome (2); lipoid nephrosis (4); familial nephrotic syndrome (44)
Evidence codes: IEA electronic annotation

Associated genes (34):
- alb.L (albumin L homeolog): implicated via orthology, IEA based on ALB (Hsa)
- alb.S (albumin S homeolog): implicated via orthology, IEA based on ALB (Hsa)
- apoe.L (apolipoprotein E L homeolog): marker via orthology, IEA based on APOE (Hsa)
- apoe.S (apolipoprotein E S homeolog): marker via orthology, IEA based on APOE (Hsa)
- bglap.S (bone gamma-carboxyglutamate protein S homeolog): marker via orthology, IEA based on BGLAP (Hsa)
- cfi.L (complement factor I L homeolog): marker via orthology, IEA based on CFI (Hsa)
- cfi.S (complement factor I S homeolog): marker via orthology, IEA based on CFI (Hsa)
- cmip.L (c-Maf inducing protein L homeolog): implicated via orthology, IEA based on CMIP (Hsa)
- cmip.S (c-Maf inducing protein S homeolog): implicated via orthology, IEA based on CMIP (Hsa)
- cpb2.L (carboxypeptidase B2 L homeolog): marker via orthology, IEA based on CPB2 (Hsa)
- cpb2.S (carboxypeptidase B2 S homeolog): marker via orthology, IEA based on CPB2 (Hsa)
- ctns.L (cystinosin, lysosomal cystine transporter L homeolog): implicated via orthology, IEA based on CTNS (Hsa)
- epo.L (erythropoietin L homeolog): implicated via orthology, IEA based on EPO (Hsa)
- epo.S (erythropoietin S homeolog): implicated via orthology, IEA based on EPO (Hsa)
- gpx3.L (glutathione peroxidase 3 L homeolog): marker via orthology, IEA based on GPX3 (Hsa)
- gpx3.S (glutathione peroxidase 3 S homeolog): marker via orthology, IEA based on GPX3 (Hsa)
- gpx4.L (glutathione peroxidase 4 L homeolog): marker via orthology, IEA based on GPX4 (Hsa)
- gpx4.S (glutathione peroxidase 4 S homeolog): marker via orthology, IEA based on GPX4 (Hsa)
- igfals.L (insulin like growth factor binding protein acid labile subunit L homeolog): marker via orthology, IEA based on IGFALS (Hsa)
- il1b.L (interleukin 1 beta L homeolog): marker via orthology, IEA based on IL1B (Hsa) | implicated via orthology, IEA based on IL1B (Hsa)
- il1b.S (interleukin 1 beta S homeolog): marker via orthology, IEA based on IL1B (Hsa) | implicated via orthology, IEA based on IL1B (Hsa)
- nfkbia.L (NFKB inhibitor alpha L homeolog): marker via orthology, IEA based on NFKBIA (Hsa)
- nfkbia.S (NFKB inhibitor alpha S homeolog): marker via orthology, IEA based on NFKBIA (Hsa)
- nr3c1.L (nuclear receptor subfamily 3 group C member 1 L homeolog): marker via orthology, IEA based on NR3C1 (Hsa)
- nr3c1.S (nuclear receptor subfamily 3 group C member 1 S homeolog): marker via orthology, IEA based on NR3C1 (Hsa)
- pla2g7.L (phospholipase A2 group VII L homeolog): marker via orthology, IEA based on PLA2G7 (Hsa)
- plce1.L (phospholipase C epsilon 1 L homeolog): implicated via orthology, IEA based on PLCE1 (Hsa)
- plce1.S (phospholipase C epsilon 1 S homeolog): implicated via orthology, IEA based on PLCE1 (Hsa)
- serpinc1.L (serpin peptidase inhibitor, clade C (antithrombin), member 1 L homeolog): marker via orthology, IEA based on SERPINC1 (Hsa)
- serpinc1.S (serpin peptidase inhibitor, clade C (antithrombin), member 1 S homeolog): marker via orthology, IEA based on SERPINC1 (Hsa)
- sod2.L (superoxide dismutase 2 L homeolog): marker via orthology, IEA based on SOD2 (Hsa)
- sod2.S (superoxide dismutase 2 S homeolog): marker via orthology, IEA based on SOD2 (Hsa)
- tnfrsf11b.L (tumor necrosis factor receptor superfamily member 11b L homeolog): marker via orthology, IEA based on TNFRSF11B (Hsa)
- tnfrsf11b.S (tumor necrosis factor receptor superfamily member 11b S homeolog): marker via orthology, IEA based on TNFRSF11B (Hsa)

Further genes annotated to more specific terms (42):
anxa5.L anxa5.S arhgdia.L avil.L avil.S coq8b.L dgke.L dgke.S emp2.L emp2.S kank2.L kank2.S kirrel1.L kirrel1.S lama5.L lama5.S lamb2.L lamb2.S magi2.L magi2.S nos1ap.L nos1ap.S nphs1.S nphs2.L nphs2.S
nup107.S nup133.L nup133.S nup205.L nup205.S nup85.L nup93.L ptpro.L sgpl1.L smarcal1.L stat6.L stat6.S tbc1d8b.L trpc6.L trpc6.S wt1.L wt1.S
